abnormal prospore-specific spindle pole body remodeling
Schizosaccharomyces pombe, PomBase single-locus phenotype annotations

A cell phenotype in which prospore-specific spindle pole body remodeling is abnormal. Prospore-specific spindle pole body remodeling takes place during the second meiotic nuclear division during ascospore formation and results in the structural reorganization of the SPB, including the recruitment of sporulation-specific proteins to the outer plaque to form the meiotic outer plaque (MOP).

Identifier: FYPO:0003561
Synonyms: abnormal ascospore-type prospore-specific spindle pole body remodeling; abnormal forespore-specific spindle pole body remodeling; abnormal prospore-specific SPB remodeling
Parent terms: is a abnormal meiotic cell cycle process

Genes whose perturbation gives this phenotype (2):
- mug27 (protein kinase Mug27/Slk1): mug27delta (deletion, microscopy) PMID:18411246
- spo5 (meiotic RNA-binding protein 1): spo5delta (deletion, microscopy) PMID:16896214
